neurodevelopmental disorder with short stature, prominent forehead, and feeding difficulties
Drosophila melanogaster, Alliance of Genome Resources disease annotations

An diphthamide deficiency syndrome characterized by distinct craniofacial features, multisystem dysfunction, profound neurodevelopmental delays, and neonatal death that has material basis in homozygous or compound heterozygous mutation in the DPH5 gene on chromosome 1p21.2.

Identifier: DOID:0070479
Synonyms: DPH5-RELATED DIPHTHAMIDE-DEFICIENCY SYNDROME; NEDSFF
Parent terms: is a diphthamide deficiency syndrome; is a Neurodevelopmental Disorders
Evidence codes: IEA electronic annotation

Associated genes (1):
- Dph5 (Diphthamide methyltransferase): implicated via orthology, IEA based on DPH5 (Hsa)
